Organism: Mus musculus
Source: miEAA, MNDR mature

microRNAs (1):
- mmu-miR-15a-5p

microRNA set: chronic lymphocytic leukemia
